Akodon aerosus: curated Gene Ontology annotations
Source: UniProt-GOA
Evidence codes: ISS sequence or structural similarity

mitochondrial inner membrane (cellular component, GO:0005743)
- MT-CYB (Cytochrome b): located in, ISS
